ERLEC1 (Homo sapiens): relations recorded in MSigDB transcription factor motif sets

ERLEC1 has its expression controlled by GATA4; HIF1A.